Epithelial cell, Urine
Homo sapiens, CellMarker 2.0

Cell Ontology: CL:0000066
Papers: Alginate oligosaccharides improve germ cell development and testicular microenvironment to rescue busulfan disrupted spermatogenesis. Protein & cell 2021 (PMID 33420958) | Urinary Single-Cell Profiling Captures the Cellular Diversity of the Kidney. Journal of the American Society of Nephrology : JASN 2021 (PMID 33531352)
Tissue: Urine
Condition: normal

Marker genes (4):
- CRYAB (crystallin alpha B): experiment (PMID 33531352)
- EPCAM (epithelial cell adhesion molecule): experiment (PMID 33531352)
- OCIAD2 (OCIA domain containing 2): experiment (PMID 33531352)
- PAX8 (paired box 8): experiment (PMID 33420958)
